# positive regulation of acrosome reaction

Organism: Homo sapiens
Source: Harmonizome dataset GO Biological Process Annotations 2023
Set type: biological process
Association: gene-biological process associations from curated gene annotations
Measurement: association by literature curation

Any process that activates or increases the frequency, rate or extent of the acrosome reaction. (Gene Ontology, GO_2000344)

Genes (10):
- CACNA1H (calcium voltage-gated channel subunit alpha1 H)
- CCDC87 (coiled-coil domain containing 87)
- FAM170B (family with sequence similarity 170 member B)
- GLRA1 (glycine receptor alpha 1)
- IQCF1 (IQ motif containing F1)
- PLA2G10 (phospholipase A2 group X)
- PLCB1 (phospholipase C beta 1)
- PRSS37 (serine protease 37)
- ZP3 (zona pellucida glycoprotein 3)
- ZP4 (zona pellucida glycoprotein 4)

Link: http://amigo.geneontology.org/amigo/term/GO_2000344
